Organism: Homo sapiens
Source: Harmonizome dataset GO Biological Process Annotations 2025
Set type: biological process
Association: gene-biological process associations from curated gene annotations
Measurement: association by literature curation

Genes (28):
CDC73 CTR9 FES LYN PRMT1 MEIS1 CSF3 PURB ZBTB16 CNOT4 HOXA9 LEO1 P4HTM MAFB EIF6 PRMT6 CDK6 RBM15 SPI1 HOXA5 MEF2C HSPA9 PAF1 HOXB8 PTK2B
MEIS2 SKIC8 L3MBTL1

Gene set: regulation of myeloid cell differentiation
Any process that modulates the frequency, rate or extent of myeloid cell differentiation. (Gene Ontology, GO_0045637)
Link: http://amigo.geneontology.org/amigo/term/GO:0045637
